SAFB2 (scaffold attachment factor B2)
Homo sapiens, TransmiR v3, ChIP-seq

Level 1: binding at a predicted promoter (11):
- hsa-mir-10396a
- hsa-mir-12136
- hsa-mir-1302-10
- hsa-mir-1302-3
- hsa-mir-191
- hsa-mir-3648-2
- hsa-mir-425
- hsa-mir-4477a
- hsa-mir-4793
- hsa-mir-6859-2
- hsa-mir-7-3

Level 2: binding at a promoter supported by high-throughput data (12):
- hsa-mir-2909
- hsa-mir-1292
- hsa-mir-762
- hsa-mir-5000
- hsa-mir-5001
- hsa-mir-6859-3
- hsa-mir-3680-1
- hsa-mir-4485
- hsa-mir-4721
- hsa-mir-6512
- hsa-mir-324
- hsa-mir-1825
